# cone-rod dystrophy 5

Organism: Rattus norvegicus
Source: Alliance of Genome Resources disease annotations
Evidence codes: IEA electronic annotation

A cone-rod dystrophy that has material basis in mutation in the PITPNM3 gene in chromosome region 17p13.2-p13.1.

Associated genes (1):
- Pitpnm3 (PITPNM family member 3): implicated via orthology, IEA based on PITPNM3 (Hsa)

Identifier: DOID:0111010
Synonyms: CORD5; PITPNM3-related condition
Parent terms: is a cone-rod dystrophy
